mitochondrial respirasome assembly
Xenopus laevis, Gene Ontology annotations

The aggregation, arrangement and bonding together of respiratory enzyme complexes I, III and IV of the mitochondrial inner membrane to form a large supercomplex.

Identifier: GO:0097250
Synonyms: mitochondrial respiratory chain supercomplex assembly; mitochondrial respiratory supercomplex assembly
Parent terms: is a mitochondrion organization; is a mitochondrial respiratory chain complex assembly
Aspect: biological process
Evidence codes: IEA electronic annotation

Genes annotated directly (1):
- rab5if.L (RAB5 interacting factor L homeolog): acts upstream of or within, IEA
